ciliary tip
Caenorhabditis elegans, Gene Ontology annotations

Part of the cilium where the axoneme ends. The ciliary tip has been implicated in ciliary assembly and disassembly, as well as signal transduction.

Identifier: GO:0097542
Synonyms: cilial tip; cilium tip; flagellar tip; flagellum tip
Parent terms: is a cellular anatomical structure; part of cilium
Aspect: cellular component
Evidence codes: IBA biological aspect of ancestor

Genes annotated directly (1):
- F59G1.4 (LisH domain-containing protein;VQ domain-containing protein): is active in, IBA
